# Zfp652 (zinc finger protein 652)

Organism: Mus musculus
Source: DoRothEA, low-confidence levels D and E
Confidence scale: A (highest, curated) to E (lowest, predicted from motifs or co-expression)

Confidence E, positive mode of regulation (137):
0610030E20Rik, Ago1, Ago3, Ago4, Ankhd1, Ap3s2, Arhgap19, Arhgef37, Atg13, BC004004, Brd3, Btbd7, Caap1, Cab39l, Casp2, Cbx5, Ccne2, Ccsap, Cep78, Chka, Chpt1, Cnpy2, Cox11, Ctdspl, Dcaf8,
Dcun1d1, Dcun1d2, Dgke, Dnal1, Eif2ak2, Extl2, Fbxl20, Fbxw4, Fgd1, Fmo5, Fnbp1, Fosl1, Gk5, Hagh, Hnrnpul2, Hyls1, Igip, Ing4, Jade1, Jade2, Kansl3, Kat14, Kctd3, Kdm2a, Klhdc3,
Ldlr, Lrig2, Map3k3, Maskbp3, Mettl8, Mkrn1, Msi2, Mtrf1, Mxd4, Myzap, Ncapd2, Ndrg2, Nfia, Pdcd4, Phf12, Phlda2, Pigx, Pim1, Plau, Poc5, Prkd3, Psme3ip1, Rbbp4, Rcor3, Reps2,
Rere, Rgmb, Ric8b, Rps6ka5, Rsbn1l, Sarm1, Saxo6, Sesn1, Sgpl1, Slc30a4, Slc35a1, Slc46a3, Smad4, Smc6, Sntb2, Snx30, Sufu, Tab1, Tada2b, Taf8, Tbc1d17, Tbc1d24, Tes3-ps, Tfdp2, Thap11,
Thumpd1, Tmem185a, Tmem50b, Tnfaip8l1, Tnrc6b, Trappc13, Trim13, Trim2, Trp53inp1, Txndc16, Ubtd2, Unc50, Usf3, Usp46, Usp48, Vps26b, Vps33a, Vps39, Wdtc1, Wipi2, Yy1, Zbtb18, Zbtb8a, Zc3h10, Zc3h11a,
Zfp128, Zfp14, Zfp174, Zfp30, Zfp318, Zfp354a, Zfp446, Zfp637, Zfp641, Zfp69, Zfp740, Zfp78
